Organism: Homo sapiens
Source: miEAA, miRWalk GO mature

microRNAs (17):
- hsa-miR-320a-3p
- hsa-miR-16-5p
- hsa-miR-505-3p
- hsa-miR-17-5p
- hsa-miR-93-5p
- hsa-miR-155-5p
- hsa-miR-21-5p
- hsa-miR-196b-5p
- hsa-miR-132-3p
- hsa-miR-122-5p
- hsa-miR-92a-3p
- hsa-miR-10a-5p
- hsa-miR-130b-3p
- hsa-miR-26b-5p
- hsa-miR-10b-5p
- hsa-miR-361-5p
- hsa-miR-335-5p

microRNA set: GO0061001 regulation of dendritic spine morphogenesis
